Organism: Homo sapiens
Source: miEAA, NPInter mature

microRNAs (1):
- hsa-miR-31-5p

microRNA set: EXOSC5
